GOBP_ENTRAINMENT_OF_CIRCADIAN_CLOCK
Homo sapiens, MSigDB 2026.2.Hs, GO biological process

entrainment of circadian clock

Exact source: GO:0009649

Members (27):
- ATOH7 (atonal bHLH transcription factor 7)
- BHLHE40 (basic helix-loop-helix family member e40)
- BMAL2 (basic helix-loop-helix ARNT like 2)
- CRTC1 (CREB regulated transcription coactivator 1)
- CRY1 (cryptochrome circadian regulator 1)
- CRY2 (cryptochrome circadian regulator 2)
- FBXL21P (F-box and leucine rich repeat protein 21, pseudogene)
- FBXL3 (F-box and leucine rich repeat protein 3)
- GNA11 (G protein subunit alpha 11)
- GNAQ (G protein subunit alpha q)
- ID2 (inhibitor of DNA binding 2)
- MTA1 (metastasis associated 1)
- OPN4 (opsin 4)
- OPN5 (opsin 5)
- PDE6B (phosphodiesterase 6B)
- PER1 (period circadian regulator 1)
- PER2 (period circadian regulator 2)
- PER3 (period circadian regulator 3)
- PML (PML nuclear body scaffold)
- PPP1CA (protein phosphatase 1 catalytic subunit alpha)
- PPP1CB (protein phosphatase 1 catalytic subunit beta)
- PPP1CC (protein phosphatase 1 catalytic subunit gamma)
- RBM4 (RNA binding motif protein 4)
- RBM4B (RNA binding motif protein 4B)
- SIK1 (salt inducible kinase 1)
- TP53 (tumor protein p53)
- USP2 (ubiquitin specific peptidase 2)
